Relations of Saccharomyces cerevisiae TAF5 in curated interaction databases, through Pathway Commons

TAF5 interacts with ADA2 (IntAct/BioGRID) [PMID 9488488, 9674426, 9844640, 11805826, 12052880, 12186975 and 13 more]; ADH1 (IntAct/BioGRID) [PMID 21734642]; CCR4 (BioGRID) [PMID 29158339]; CCT2 (IntAct/BioGRID) [PMID 11805837, 21734642]; CCT3 (IntAct/BioGRID) [PMID 11805837, 21734642]; CCT4 (IntAct/BioGRID) [PMID 11805837, 21734642]; CCT5 (IntAct/BioGRID) [PMID 11805837, 21734642]; CCT6 (IntAct/BioGRID) [PMID 21734642]; CCT7 (IntAct/BioGRID) [PMID 11805837, 21734642]; CCT8 (IntAct/BioGRID) [PMID 11805837, 21734642]; CHC1 (IntAct/BioGRID) [PMID 21734642]; CHD1 (BioGRID) [PMID 15647753]; CNA1 (IntAct/BioGRID) [PMID 21734642]; DSN1 (BioGRID) [PMID 21107429]; EAF1 (IntAct) [PMID 16429126]; ELF1 (IntAct/BioGRID) [PMID 21734642]; GGA2 (IntAct/BioGRID) [PMID 21734642]; HAP2 (IntAct) [PMID 21179020]; HSF1 (IntAct/BioGRID) [PMID 21734642]; ICE2 (IntAct) [PMID 16429126]; IMD3 (IntAct) [PMID 16429126]; MED4 (IntAct) [PMID 16429126]; MED6 (IntAct) [PMID 16429126]; MRP1 (IntAct/BioGRID) [PMID 21734642]; MRPL22 (IntAct) [PMID 21734642].
TAF5 interacts with MRPL9 (IntAct/BioGRID) [PMID 11805826, 16429126]; MTG1 (IntAct/BioGRID) [PMID 21734642]; NAF1 (IntAct) [PMID 14690591]; NET1 (IntAct/BioGRID) [PMID 21734642]; OLA1 (IntAct/BioGRID) [PMID 11805837]; PIF1 (IntAct) [PMID 11283351]; RPL30 (IntAct/BioGRID) [PMID 21734642]; SGF29 (IntAct/BioGRID) [PMID 12052880, 15506919, 16429126, 16554755, 21734642, 24307402 and 1 more]; SNU13 (IntAct/BioGRID) [PMID 21734642]; SSA1 (IntAct/BioGRID) [PMID 19536198, 21734642]; SSA2 (IntAct) [PMID 16429126, 19536198]; TAF1 (IntAct/BioGRID) [PMID 9488488, 10751405, 10788514, 11158301, 11585915, 11805826 and 9 more]; TAF10 (IntAct/BioGRID) [PMID 8662725, 9674426, 9844640, 10788514, 11533254, 11585915 and 13 more]; TAF11 (IntAct/BioGRID) [PMID 9083082, 9844640, 10788514, 11805826, 12052880, 12138208 and 5 more]; TAF12 (IntAct/BioGRID) [PMID 9674426, 9844640, 10751405, 10788514, 11585915, 11805826 and 9 more]; TAF13 (IntAct/BioGRID) [PMID 10788514, 11805826, 12052880, 12138208, 15448131, 16429126 and 4 more]; TAF2 (IntAct/BioGRID) [PMID 8083216, 10788514, 11585915, 11805826, 12052880, 12138208 and 2 more]; TAF3 (IntAct/BioGRID) [PMID 10788514, 11585915, 11805826, 12052880, 12138208, 16429126 and 2 more]; TAF4 (IntAct/BioGRID) [PMID 7667272, 10751405, 10788514, 12052880, 12138208, 12582245 and 7 more]; TAF6 (IntAct/BioGRID) [PMID 9488488, 9674426, 9844640, 10788514, 11283351, 11585915 and 16 more]; TAF7 (IntAct/BioGRID) [PMID 10788514, 12052880, 12138208, 12215531, 12840001, 16429126 and 2 more]; TAF8 (IntAct/BioGRID) [PMID 10788514, 12052880, 12138208, 12840001, 16429126, 21734642]; TAF9 (IntAct/BioGRID) [PMID 9488488, 9674426, 9844640, 9885573, 10788514, 11585915 and 12 more]; TCP1 (IntAct/BioGRID) [PMID 11805837, 21734642]; TIF1 (IntAct/BioGRID) [PMID 21734642].
TAF5 interacts with TRA1 (IntAct/BioGRID) [PMID 12052880, 12446794, 15506919, 16429126, 20489023, 21734642 and 1 more]; YAP1 (IntAct/BioGRID) [PMID 16429126, 21734642].
TAF5 is in a complex with ADA2 (IntAct) [PMID 10422263, 12186975, 14681455, 14718168, 15260971, 15647753 and 1 more]; CHD1 (IntAct) [PMID 10422263, 12186975, 14681455, 14718168, 15260971, 15647753 and 1 more]; SGF29 (IntAct) [PMID 10422263, 12186975, 14681455, 14718168, 15260971, 15647753]; TAF1 (IntAct) [PMID 12093743, 14681455]; TAF10 (IntAct) [PMID 10422263, 12093743, 12186975, 14681455, 14718168, 15260971 and 2 more]; TAF11 (IntAct) [PMID 12093743, 14681455]; TAF12 (IntAct) [PMID 10422263, 12093743, 12186975, 14681455, 14718168, 15260971 and 2 more]; TAF13 (IntAct) [PMID 12093743, 14681455]; TAF2 (IntAct) [PMID 12093743, 14681455]; TAF3 (IntAct) [PMID 12093743, 14681455]; TAF4 (IntAct) [PMID 12093743, 14681455]; TAF6 (IntAct) [PMID 10422263, 12093743, 12186975, 14681455, 14718168, 15260971 and 2 more]; TAF7 (IntAct) [PMID 12093743, 14681455]; TAF8 (IntAct) [PMID 12093743, 14681455]; TAF9 (IntAct) [PMID 10422263, 12093743, 12186975, 14681455, 14718168, 15260971 and 2 more]; TRA1 (IntAct) [PMID 10422263, 12186975, 14681455, 14718168, 15260971, 15647753 and 1 more].